short QT syndrome
Mus musculus, Rat Genome Database disease ontology annotations

A heart conduction disease that is characterized by heart arrhythmia defined as a short QT interval on an EKG (less than 300 ms) that does not significantly change with heart rate, tall and peaked T waves, and a structurally normal heart.

Identifier: DOID:0050793
Parent terms: is a heart conduction disease; is a syndrome; is a Cardiac Arrhythmias
Child terms with annotated genes: Short QT Syndrome 2 (1); Short QT Syndrome 3 (1); Short QT Syndrome 7 (1); Short QT Syndrome 1 (2)
Evidence codes: IAGP association of genotype and phenotype; ISO sequence orthology

Genes annotated directly (7):
- Cacna2d1 (calcium channel, voltage-dependent, alpha2/delta subunit 1): ISO from ClinVar PMID:25741868
- Cacna1c (calcium channel, voltage-dependent, L type, alpha 1C subunit): ISO from ClinVar PMID:20031608
- Trpm4 (transient receptor potential cation channel, subfamily M, member 4): ISO from ClinVar PMID:25741868
- Kcnj2 (potassium inwardly-rectifying channel, subfamily J, member 2): ISO from ClinVar PMID:25741868
- Cacnb2 (calcium channel, voltage-dependent, beta 2 subunit): ISO from ClinVar PMID:25741868
- Kcnh2 (potassium voltage-gated channel, subfamily H (eag-related), member 2): IAGP from MouseDO; ISO from ClinVar PMID:19413965
- Vcl (vinculin): ISO from ClinVar PMID:25741868

Further genes annotated to more specific terms (2):
- Slc4a3 (solute carrier family 4 (anion exchanger), member 3)
- Kcnq1 (potassium voltage-gated channel, subfamily Q, member 1)
